GO Molecular Function Annotations 2023
Organism: Homo sapiens
Source: Harmonizome
curated annotations of genes with molecular functions

LACC1, MTAP, PNP (purine-nucleoside phosphorylase activity; Catalysis of the reaction: purine nucleoside + phosphate = purine + alpha-D-ribose 1-phosphate. (Gene Ontology, GO_0004731))
GART (phosphoribosylamine-glycine ligase activity; Catalysis of the reaction: 5-phospho-D-ribosylamine + ATP + glycine = N(1)-(5-phospho-D-ribosyl)glycinamide + ADP + 2 H(+) + phosphate. (Gene Ontology, GO_0004637))
NAMPT (nicotinamide phosphoribosyltransferase activity; Catalysis of the reaction: diphosphate + nicotinamide mononucleotide = 5-phospho-alpha-D-ribose 1-diphosphate + H(+) + nicotinamide. (Gene Ontology, GO_0047280))
PGM2L1 (glucose-1,6-bisphosphate synthase activity; Catalysis of the reaction: 3-phospho-D-glyceroyl phosphate + alpha-D-glucose 1-phosphate = 3-phospho-D-glycerate + alpha-D-glucose 1,6-bisphosphate + H(+). (Gene Ontology, GO_0047933))
PRLR (prolactin receptor activity; Combining with prolactin and transmitting the signal from one side of the membrane to the other to initiate a change in cell activity. (Gene Ontology, GO_0004925))
CYP24A1 (25-hydroxycholecalciferol-24-hydroxylase activity; Catalysis of the hydroxylation of C-24 of 25-hydroxycholecalciferol (25-hydroxyvitamin D3) to form 24(R),25-dihydroxycholecalciferol. (Gene Ontology, GO_0008403))
NALF1, NALF2, KCNK4, TRPV4 (mechanosensitive monoatomic cation channel activity)
CCL19, CCL21 (CCR7 chemokine receptor binding; Interacting selectively and non-covalently with a CCR7 chemokine receptor. (Gene Ontology, GO_0031732))
FPR2, GBA1 (scavenger receptor binding; Interacting selectively and non-covalently with scavenger receptors, a family of proteins that are expressed on myeloid cells and are involved in the uptake of effete cellular components and foreign particles. (Gene Ontology, GO_0005124))
DNASE2, DNASE2B (deoxyribonuclease II activity; Catalysis of the endonucleolytic cleavage of DNA to 3'-phosphodinucleotide and 3'-phosphooligonucleotide end products. (Gene Ontology, GO_0004531))
CLIP3, EPDR1, MAG, PSAP, RTN4R (ganglioside binding; Interacting selectively and non-covalently with a ganglioside, a ceramide oligosaccharide carrying in addition to other sugar residues, one or more sialic acid residues. (Gene Ontology, GO_0035594))
TBXAS1 (12-hydroxyheptadecatrienoic acid synthase activity)
IL12A (interleukin-27 binding; Interacting selectively and non-covalently with interleukin-27. (Gene Ontology, GO_0045513))
GBA1, GBA2, GBA3, LCT (glucosylceramidase activity; Catalysis of the reaction: D-glucosyl-N-acylsphingosine + H2O = D-glucose + N-acylsphingosine. (Gene Ontology, GO_0004348))
NAAA (N-(long-chain-acyl)ethanolamine deacylase activity)
NMRK1, NMRK2 (ribosylnicotinate kinase activity)
G6PD, GCK, PYGL, SLC2A3 (glucose binding; Interacting selectively and non-covalently with the D- or L-enantiomer of glucose. (Gene Ontology, GO_0005536))
BLVRA, BLVRB (biliverdin reductase (NAD(P)+) activity; Catalysis of the reaction: bilirubin + NAD(P)+ = biliverdin + NAD(P)H + H+. (Gene Ontology, GO_0004074))
NAT1, NAT2 (arylamine N-acetyltransferase activity; Catalysis of the reaction: acetyl-CoA + an arylamine = CoA + an N-acetylarylamine. (Gene Ontology, GO_0004060))
BTD (biotinidase activity; Catalysis of the reaction: biotin amide + H2O = biotin + NH3. (Gene Ontology, GO_0047708))
CYP27B1 (calcitriol binding; Interacting selectively and non-covalently with calcitriol. Calcitriol (1,25-dihydroxycholecalciferol) is the hormonally active form of vitamin D3. (Gene Ontology, GO_1902098))
SLC45A1, SLC45A2 (glucose:proton symporter activity)
AARS1, AARSD1 (Ser-tRNA(Ala) hydrolase activity)
DICER1 (deoxyribonuclease I activity; Catalysis of the endonucleolytic cleavage of DNA to 5'-phosphodinucleotide and 5'-phosphooligonucleotide end products. (Gene Ontology, GO_0004530))
KARS1 (lysine-tRNA ligase activity; Catalysis of the reaction: ATP + L-lysine + tRNA(Lys) = AMP + diphosphate + L-lysyl-tRNA(Lys). (Gene Ontology, GO_0004824))
SLC38A7 (L-glutamine:sodium symporter activity)
GLB1, SREBF2 (C-8 sterol isomerase activity; Catalysis of the reaction which results in unsaturation at C-7 in the B ring of sterols. (Gene Ontology, GO_0000247))
DPYD (uracil binding; Interacting selectively and non-covalently with uracil. (Gene Ontology, GO_0002058))
NUDT12, NUDT16, NUDT16L1 (phosphodiesterase decapping endonuclease activity)
ENOSF1 (L-fuconate dehydratase activity; Catalysis of the reaction: L-fuconate = 2-dehydro-3-deoxy-L-fuconate + H(2)O. (Gene Ontology, GO_0050023))
